prenatal exposure delayed effects
Homo sapiens, Harmonizome dataset GAD Gene-Disease Associations

Set type: disease
Association: gene-disease associations curated from genetic association studies
Measurement: genetic association by data aggregation from genome-wide association and other genetic association studies

Genes (17):
AR, CHRNA4, CHRNA6, CYP1A1, DRD2, DRD4, GSTM1, GSTM2, GSTM3, GSTM4, GSTM5, GSTP1, GSTT1, MTHFR, SLC6A3, TPH1, TPH2
